neurodevelopmental disorder with speech impairment and dysmorphic facies
Mus musculus, Alliance of Genome Resources disease annotations

A autosomal dominant intellectual developmental disorder characterized by developmental delay associated with mild to moderately impaired intellectual development or learning difficulties, behavioral or psychiatric abnormalities, and delayed speech and language acquisition that has material basis in heterozygous mutation in the SETD1A gene on chromosome 16p11.

Identifier: DOID:0070417
Synonyms: NEDSID
Parent terms: is a autosomal dominant intellectual developmental disorder; is a Facies; is a speech disorder
Evidence codes: IEA electronic annotation

Associated genes (2):
- Setd1b (SET domain containing 1B): implicated via orthology, IEA based on Set1 (Dme)
- Setd1a (SET domain containing 1A): implicated via orthology, IEA based on SETD1A (Hsa), Set1 (Dme)
